Gene set: Eisenmenger syndrome
Species: Homo sapiens
Database: Enrichr library Rare Diseases AutoRIF Gene Lists
Set type: genes associated with a disease
Resource: https://amp.pharm.mssm.edu/geneshot/

Genes (75):
- ACE (angiotensin I converting enzyme)
- AGA (aspartylglucosaminidase)
- ATM (ATM serine/threonine kinase)
- BAD (BCL2 associated agonist of cell death)
- BAX (BCL2 associated X, apoptosis regulator)
- BCL2L1 (BCL2 like 1)
- BID (BH3 interacting domain death agonist)
- BMP2 (bone morphogenetic protein 2)
- BMP5 (bone morphogenetic protein 5)
- BMP7 (bone morphogenetic protein 7)
- BMPR2 (bone morphogenetic protein receptor type 2)
- BOLL (boule RNA binding protein)
- CAD (carbamoyl-phosphate synthetase 2, aspartate transcarbamylase, and dihydroorotase)
- CCL19 (C-C motif chemokine ligand 19)
- CCL20 (C-C motif chemokine ligand 20)
- CCL21 (C-C motif chemokine ligand 21)
- CCR6 (C-C motif chemokine receptor 6)
- CD34 (CD34 molecule)
- CD4 (CD4 molecule)
- CD68 (CD68 molecule)
- CD69 (CD69 molecule)
- CHIA (chitinase acidic)
- CHUK (component of inhibitor of nuclear factor kappa B kinase complex)
- CIC (capicua transcriptional repressor)
- CPE (carboxypeptidase E)
- CR1 (complement C3b/C4b receptor 1 (Knops blood group))
- CRP (C-reactive protein)
- CXCL13 (C-X-C motif chemokine ligand 13)
- CXCR5 (C-X-C motif chemokine receptor 5)
- DBP (D-box binding PAR bZIP transcription factor)
- ECD (ecdysoneless cell cycle regulator)
- ERAS (ES cell expressed Ras)
- GALE (UDP-galactose-4-epimerase)
- GAN (gigaxonin)
- HAND1 (heart and neural crest derivatives expressed 1)
- HAND2 (heart and neural crest derivatives expressed 2)
- HGS (hepatocyte growth factor-regulated tyrosine kinase substrate)
- HMGB1 (high mobility group box 1)
- HP (haptoglobin)
- KDR (kinase insert domain receptor)
- KY (kyphoscoliosis peptidase)
- LPA (lipoprotein(a))
- MAG (myelin associated glycoprotein)
- MAL (mal, T cell differentiation protein (MAL blood group))
- MALL (mal, T cell differentiation protein like)
- MESP1 (mesoderm posterior bHLH transcription factor 1)
- MGMT (O-6-methylguanine-DNA methyltransferase)
- MPI (mannose phosphate isomerase)
- NKX2-5 (NK2 homeobox 5)
- NODAL (nodal growth differentiation factor)
- OAT (ornithine aminotransferase)
- PAH (phenylalanine hydroxylase)
- PDE5A (phosphodiesterase 5A)
- PGD (phosphogluconate dehydrogenase)
- PIP (prolactin induced protein)
- PITX2 (paired like homeodomain 2)
- POLE (DNA polymerase epsilon, catalytic subunit)
- PROM1 (prominin 1)
- PTS (6-pyruvoyltetrahydropterin synthase)
- PVR (PVR cell adhesion molecule)
- RHO (rhodopsin)
- SARAF (store-operated calcium entry associated regulatory factor)
- SCD (stearoyl-CoA desaturase)
- SMURF1 (SMAD specific E3 ubiquitin protein ligase 1)
- SRI (sorcin)
- STH (saitohin)
- TBX5 (T-box transcription factor 5)
- TG (thyroglobulin)
- TGFB1 (transforming growth factor beta 1)
- TGFBR3 (transforming growth factor beta receptor 3)
- TPH1 (tryptophan hydroxylase 1)
- TPH2 (tryptophan hydroxylase 2)
- TPR (translocated promoter region, nuclear basket protein)
- TTPA (alpha tocopherol transfer protein)
- VWF (von Willebrand factor)
